# KCNN1

Organism: Homo sapiens
Source: miEAA, miRTarBase mature

microRNAs (25):
hsa-miR-634 hsa-miR-4796-3p hsa-miR-5193 hsa-miR-1306-5p hsa-miR-3621 hsa-miR-3934-5p hsa-miR-4436a hsa-miR-5702 hsa-miR-4454 hsa-miR-3065-3p hsa-miR-378a-5p hsa-miR-6893-3p hsa-miR-6891-3p hsa-miR-370-3p hsa-miR-764 hsa-miR-6790-3p hsa-miR-125a-3p hsa-miR-4256 hsa-miR-4750-3p hsa-miR-5000-3p hsa-miR-6821-3p hsa-miR-6072 hsa-miR-7848-3p hsa-miR-892c-5p hsa-miR-506-5p
